cellular response to cold
Candida tropicalis MYA-3404, Gene Ontology annotations

Any process that results in a change in state or activity of a cell (in terms of movement, secretion, enzyme production, gene expression, etc.) as a result of a cold stimulus, a temperature stimulus below the optimal temperature for that organism.

Identifier: GO:0070417
Synonyms: cellular response to cold stress
Parent terms: is a response to cold; is a cellular response to stress
Aspect: biological process
Evidence codes: IEA electronic annotation

Genes annotated directly (3):
- CAS5 (Cas5p): acts upstream of or within, IEA
- CRZ2 (Crz2p): acts upstream of or within, IEA
- PKC1 (protein kinase C): acts upstream of or within, IEA
